Disease: X-linked lissencephaly with abnormal genitalia
Species: Homo sapiens
Database: GenCC gene-disease validity submissions
Identifier: MONDO:0010268

Genes (1):
- ARX (aristaless related homeobox): strong (x-linked, Ambry Genetics); moderate (x-linked, Genomics England PanelApp); strong (x-linked, Labcorp Genetics (formerly Invitae)) PMID:19738637; supportive (x-linked, Orphanet) PMID:12379852 PMID:12874405
